Set: ventricular tachycardia
Species: Homo sapiens
Database: Harmonizome dataset HPO Gene-Disease Associations
Link: http://compbio.charite.de/hpoweb/showterm?id=HP:0004756
Set type: phenotype
Association: gene-phenotype associations by mapping disease genes to disease phenotypes
Measurement: association by data aggregation

Genes (16):
TPM1 CSRP3 DSG2 GNAI2 ABCC9 MYL2 TMEM43 MYOZ2 DSP RYR2 SLC25A20 CTNNA3 JUP JPH2 NAA10 HCN4
